iModulon: Eps – Exopolymeric Substances iModulon
Species: Bacillus subtilis 168
Database: iModulonDB, dataset nicolas
Regulator: SigA  and  AbrB  and  RemA  and  SinR
Function: Biosynthesis of tasA and extracellular polysaccharides, the major components of the biofilm
Category: Lifestyles
Overlap with the known regulon: precision 100%, recall 95%
Method: independent component analysis of an RNA expression compendium
Expression variance explained: 0.69%

Member genes:
- tasA (BSU_24620): major component of biofilm matrix [Function unknown]
- sipW (BSU_24630): signal peptidase I [Intracellular trafficking and secretion]
- tapA (BSU_24640): [[protein|BF97457E986656E4A9FE7A858F5BDF1759850D5C]] anchoring/assembly protein [Function unknown]
- epsO (BSU_34220): unknown
- epsN (BSU_34230): UDP-2,6-dideoxy 2-acetamido 4-keto glucose aminotransferase
- epsM (BSU_34240): UDP-2,4,6-trideoxy-2-acetamido-4-amino glucose acetyltransferase [Carbohydrate transport and metabolism]
- epsL (BSU_34250): unknown [Cell wall/membrane/envelope biogenesis]
- epsK (BSU_34265): poly-N-acetylglucosamine exporter [Function unknown]
- epsJ (BSU_34280): UDP-N-acetyl-glucosamine transferase [Function unknown]
- epsI (BSU_34290): glycosyltransferase [Carbohydrate transport and metabolism]
- epsH (BSU_34300): undecaprenyl (UnDP) priming UDP-N-acetyl-glucosamine transferase [Function unknown]
- epsG (BSU_34310): unknown [Function unknown]
- epsF (BSU_34320): unknown [Cell wall/membrane/envelope biogenesis]
- epsE (BSU_34330): glycosyltransferase, inhibitor of motility [Cell wall/membrane/envelope biogenesis]
- epsD (BSU_34340): unknown [Cell wall/membrane/envelope biogenesis]
- S1312 (new_3528204_3528263_c): 5'UTR of epsC
- epsB (BSU_34360): protein tyrosine kinase [Cell cycle control and cell division]
- epsA (BSU_34370): unknown [Cell wall/membrane/envelope biogenesis]
- S1313 (new_3529856_3529913_c): 5'UTR of epsA
